# regulation of intrinsic apoptotic signaling pathway in response to osmotic stress by p53 class mediator (GO:1902238)

Organism: Mus musculus
Source: miEAA, GO Annotations indirect mature

microRNAs (12):
mmu-miR-497a-5p, mmu-miR-3059-5p, mmu-miR-16-5p, mmu-miR-1907, mmu-miR-322-5p, mmu-miR-712-5p, mmu-miR-503-5p, mmu-miR-15a-5p, mmu-miR-541-5p, mmu-miR-136-5p, mmu-miR-15b-5p, mmu-miR-195a-5p
